uterine cervix hypoplasia
Mus musculus, Mouse Genome Informatics, Mammalian Phenotype annotations of single-gene genotypes

decrease in the number of normal cells in normal arrangement in the uterine cervix, typically resulting in decreased size

Identifier: MP:0009227
Synonyms: canalis cervicis uteri hypoplasia; caudal segment of uterus hypoplasia; cervical canal hypoplasia; cervical canal of uterus hypoplasia; cervix uteri hypoplasia; hypoplastic neck of uterus
Parent terms: is a small uterine cervix

Genes whose perturbation gives this phenotype (1):
- Hoxa13 (homeobox A13): Hoxa13<Hd>/Hoxa13<Hd> PMID:10569982
